# MORC2 (MORC family CW-type zinc finger 2)

Organism: Homo sapiens
Source: TFLink, small- and large-scale evidence

Targets (1910):
MCUB, DRAM2, FZD6, ATF3, RBBP7, PDF, CUL7, PARPBP, BAIAP2, USP1, PPP1R18, RPS16, PPP5C, PEDS1, MUTYH, ANXA2, LRP6, SLC35B2, DAB2, LEKR1, NDUFA6, RBM12B, ATP1B3, MCTS1, LZTR1,
RRAS2, FOSL1, CDKL3, CT83, GZF1, AARS1, COLGALT1, FAM20C, TMEM177, NDUFS7, DNAJC11, SRP19, DPP3, KTI12, SBF2, STOML2, ZZEF1, EXOSC3, EMP2, GARS1, CDC73, C5orf22, KLHL42, SLC39A3, YAP1,
MYO10, AIMP2, VPS16, DDIT3, COX17, ALDH1B1, TTC13, TINF2, PARK7, APOO, GLO1, PUS7L, RGL2, SPRED1, EIF2D, LYPLA1, ZNF350, ATL3, TUBE1, NAPEPLD, PCBD2, SRCAP, SCAF1, OTUD5, PUF60,
MYO9A, CSKMT, COX20, H2AC4, NUP133, SLC38A2, KDM5A, LY6K, FBXO4, CHMP3, HYPK, DHX40, KIF13A, DYRK1B, ZNF644, SAV1, CCDC18, PAM, SBDS, ANKRD40, SGTA, SF3B6, NOL12, CDK8, CEP192,
PDLIM5, LIG4, ST3GAL3, USB1, MSL2, TEX14, RALGAPA1, RGS2, XPOT, USF1, PIH1D2, RRM2B, ZNF451, USPL1, GTF2H4, SLC31A1, UBALD1, RPS17, BMS1, DGAT2, TRDMT1, CTNNB1, PTPRS, RBL1, SIRT1,
DUS3L, IFRD1, BANF1, LRRC59, C17orf100, SUMF2, MRFAP1, TJP3, INPPL1, KIAA1958, ANKRA2, MRPS27, EPM2AIP1, CIAO3, CHAF1A, RAB1A, ZNF581, ATG16L2, ERP29, MCL1, COMMD1, EPRS1, USP54, ATF6, DGCR6L,
AHCY, IFI27L1, RPL12, ZNF253, HSPA1L, MYO19, NSUN4, MRPL21, MYL12B, DNPH1, H2BC5, NME1, N4BP2, CDV3, AGO3, STK25, BCL7A, NSMAF, CTU2, MKNK2, GBA1, SLC27A5, PHAF1, PRKAB2, PPP2R3B,
F12, MRPL53, NR2C2, NMRAL1, PCNX4, IFNAR1, TUBB, C6orf47, NLE1, WDR25, VPS29, ATXN7L1, USP24, B3GALNT2, RPSA, MAF1, WNK1, TRIM59, CDHR3, BTNL9, GRIPAP1, IGFBP3, SELENOH, MTMR2, CRYBG2,
TFAP2A, VPS13B, RAD23A, C18orf21, SRP54, MPV17L, MRPL30, LUC7L3, PER3, VANGL1, PEX2, ERI1, PIGZ, CYCS, SPAG1, CAPNS1, KRAS, IPPK, YBX3, ZNF518A, TOMM5, SOS1, UBE3B, NAGK, EIF3B,
JPH1, ECI1, ISY1, ZSCAN5A, MTRF1L, MTERF3, POLDIP3, SSB, MOB3A, RIPK1, HEY1, TRAF7, SERPINB1, H2AC20, B4GALT5, KIF9, KDELR2, UBB, ATG12, FMO5, RAB11A, ZC3H10, MRPS30, RFX3, TTI2,
MRPS33, PIGC, COX7A2, HPS6, ADAP2, EFCAB7, RPAP2, XXYLT1, GNAL, MAPK1IP1L, H2BC11, ENO1, INTS1, KANSL3, RPL6, ZHX1, CCN5, LZIC, POLR2H, ATAT1, CCNC, C4orf36, PLCB2, CRLS1, MTERF1,
EPB41L5, DNM1, ABHD6, ALG3, RAPGEF3, DIP2A, MRPS34, PPA1, ARHGEF10, RBM14, ANKRD33B, OCIAD1, CYB561, ST20, CSNK1D, ANKS6, STRN3, TACO1, EEF1AKMT4, TMTC3, OSMR, CFL1, NIPSNAP2, MTERF4, FADS2,
UQCC3, DDX25, YBEY, PLEKHG4, TMEM258, SNAI1, TMPO, SSBP1, NDUFS3, POLR2D, OSBP2, TMEM263, CLN6, ARFGAP3, TFCP2, SRSF9, CDIP1, JRKL, CAGE1, GEMIN6, SQSTM1, ARPC5L, NEURL4, SLC9D1, TAF7,
TMEM79, XKR9, RELT, JUND, ZBTB45, OAZ1, GDF15, TSPAN4, TIMM23B, DNM1L, DUSP16, FAAP100, CCDC91, CDC42EP4, ARRDC3, ATAD2, NHLRC3, B3GAT3, RSAD1, NR4A2, CIRBP, CBX4, TAOK2, GADD45GIP1, MEIS2,
SLC35B3, RNF6, IFT122, PTEN, MRPL12, PIK3R2, RANBP2, PPP3CC, TRIM52, KBTBD4, DIABLO, ANKRD46, KLLN, ASS1, USP48, LSS, ANAPC16, RAD52, RCOR1, SLC25A40, ZNF540, IER2, APC2, MLH1, RBM33,
PIGB, ING5, NFE2L3, PDE8A, CCAR2, ZFYVE27, TUT1, DNAH14, ZCCHC2, TBC1D8, ANKRD42, AFG3L2, PMM2, ISG20, CDKN2C, HNRNPAB, ITGB4, FOSL2, IMPACT, SLCO1A2, ZMAT2, SBK1, RICTOR, SSBP4, CBLN3,
APTX, SLC25A3, TGDS, ACADM, FAM228B, HNRNPD, LETM1, SLC33A2, ZNF394, CREM, DIPK1A, ZNF808, ABCC4, POFUT1, CLPTM1L, DNTTIP1, PDCD10, PUS3, PBLD, BRIX1, ZC3H15, CENPBD1P, SSBP2, HNRNPK, C8orf82,
ZC3H12C, WASHC5, GEMIN7, GIN1, NKAPD1, STX16, ARB2A, ISCA1, SEC31A, RPL36, DPY19L4, METTL15, NADK, FAM13A, SENP8, SLFN5, DHX9, NCBP1, TTC3, ZNF16, SIGMAR1, SCRIB, PSMD6, STX16-NPEPL1, FAM229B,
SERP1, SCAMP5, USP7, TMEM186, KCNMB3, SRSF6, CALR, CNOT4, ZC3H11A, SON, HNRNPA2B1, SLC7A5, RAB30, FEN1, H2BC21, EIF4B, PIGBOS1, CRELD1, IPMK, ABTB2, MRPL36, VAMP8, HM13, BCL7C, NSUN2,
CDK5RAP3, FKTN, IZUMO4, ZNF788P, NFE2L1, NAV2, SREK1, TMSB4X, ZNF622, ULK3, IPO7, PDSS2, PPIA, IPO8, NSMCE2, RASSF8, SMCHD1, TNPO3, AGPS, CEP57, NCAPD2, NARF, TSPAN10, ARMH3, ATP6V0E1,
NSD2, E2F6, PREPL, ZNF74, STX10, DCLRE1B, DRAM1, CTNNBL1, ODC1, SNAP47, COMMD2, GCHFR, CETN3, PTGER4, LBHD1, RPS9, SLC7A6, AAR2, KMT2A, WDR90, SPRY2, PJVK, MRPS15, REXO4, VWA8,
BARHL1, SUMO3, FUBP1, DAP, ABRACL, FHIP1A, USP4, GNAI3, TYMS, CAAP1, AMN1, SNRPD1, COPS2, GNG5, NUCLEOLIN, LRRC23, MAGOHB, PEX3, GEMIN4, TAF10, COBL, ATF4, UBC, INKA2, BRCA1,
CLEC16A, AK6, CCDC59, NDUFS5, TRMT10C, KIFBP, MBD6, MDM4, KCNC3, BET1L, AFF1, DHPS, EME2, OXCT1, RCOR3, BRWD1, SKP2, CAPN15, NUP98, GOLPH3, TRAF2, TMEM242, CPNE1, ECD, PIGG,
SMIM15, RGS5, SLC36A4, NSMCE4A, H1-2, H4C1, C6orf62, RNF130, ZNF417, NME6, PRDX2, FAF1, NUTF2, TOMM6, ANKRD36, PDCD6, SELENOS, SLC12A6, GPS2, PDS5A, CASP2, ARV1, TFAP4, MEX3D, MEPCE,
RUNX1, JSRP1, SRP9, DHX30, CHD9, PRKACB, NDUFAF1, FAN1, RNF103, GCFC2, NUDT9, TMED1, C2CD4C, TAF13, ZNF311, TMEM216, RIOK1, UTP15, WDR70, MLF2, TMEM116, DNAJA3, HDAC2, MRPS31, KMT5B,
LYPD3, C3orf52, IP6K2, HIPK3, CHEK1, L2HGDH, CAMLG, DNAJC6, KLHL20, CENPT, HMGXB4, SARAF, PSMC4, ASXL1, ZNF280D, RPS7, SHARPIN, RAD17, ALG10, GTF3C5, MFN2, OMA1, BCL9, TXNL1, ZNF24,
HEXIM1, WDR24, KPNA1, IFRD2, DDX1, POLR2L, MED31, DERL2, UTP11, NUP37, C11orf68, PPIP5K2, NELFB, PLPP6, MITD1, HTR5A, NFKB2, TMEM9B, CSNK1G2, RPS6KL1, SNAP23, NRF1, FSTL3, CAMKMT, BKGD,
ERP44, HIRA, MTCL1, ABITRAM, FOXK1, LINS1, PLK2, MTBP, POLG2, ST3GAL1, SLC48A1, ATOSA, CARHSP1, PCBP2, NCBP2AS2, UBAC2, RBM7, HMGB2, DNAI7, SYDE2, TMEM132A, NAA30, ADCK5, ARHGEF7, PGBD1,
RFWD3, GTPBP4, PHB2, NDUFB9, PDXDC1, DMAP1, U2SURP, ZNF770, DERL1, CEP63, CENPP, DAGLB, PHKA2, PNRC1, DDX19B, USP22, MRPL1, TM9SF3, VCL, PDGFB, RHOT2, FIRRM, UBE2Q1, LUC7L, ASCC3,
CSTF2T, TASOR2, MRPL40, IRF2BP2, JMJD8, TOMM7, ASCC1, PIK3R3, HROB, GABPB2, OTUD7B, VPS36, NET1, MED29, MFSD11, ZNF446, MCM3AP, RMI1, EDRF1, ADNP, CHAMP1, AIFM2, DNAJA1, EEF1A1, LPCAT1,
CBX5, DRAP1, H2BC26, TASOR, DLG2, NCOA5, WDR47, EEF1D, ZNF34, NFKBIZ, RPS27A, NGRN, KLHDC4, BCL2L1, ABT1, ZNF638, PIP4K2A, MTCH1, MROH1, EXOC3, HMGA1, CIAO1, ZNF319, UBE2B, DLD,
MIER1, UBTF, DPH7, CHRAC1, CDR2, AURKAIP1, NCBP2, ALG10B, BANP, PRTG, MRPS16, GLI4, CLN5, NSUN6, THUMPD2, ME3, LACTB2, GTF3C4, LHX6, GUSB, IPO4, MTR, KPTN, COXFA4, MKRN2,
SESN2, CARMIL1, USP46, ADAT2, VGF, NOC4L, UQCC6, PROSER1, MSH4, ZNF263, TRMO, IFNAR2, SGMS1, H3-3A, RPS23, PXYLP1, DUT, MTRR, YY1AP1, NOL7, MED17, MIF4GD, ZHX1-C8orf76, YPEL1, MRPL3,
C2CD5, EEF2, MKS1, CLTA, GCLC, KLHL18, ZNF555, SELENOF, DCK, RAVER2, NUDCD3, RNF227, C9, EIF3F, TRIM24, NUF2, H2AC25, GALT, TLCD3A, RPA2, MCM7, ZC3H3, IRAK4, CDK10, ERCC6L2,
E2F3, MTHFD2L, DOCK7, RNF166, ZC3H6, EED, TEAD4, TUBB4B, SYCP2, SYT5, GDI2, TMBIM6, CPNE8, HEMK2, TKFC, SH2B1, DNAAF5, GATAD2B, PGAP2, GGACT, CCNI, ZCCHC7, ESYT1, VRK3, ACVR1B,
EIF4H, MAD2L1BP, PEMT, ZNF485, TTF2, GFI1B, HDAC4, SLC25A21, RPL23A, FANCC, PKM, C1orf216, MAIP1, CD99, TXNDC5, PITHD1, SYCE2, ZFX, PDE6D, NOAZFP, GGNBP2, TSEN2, GOT2, GGCT, FADS1,
KPNA4, IFT56, CAPRIN2, FRA10AC1, CYP20A1, CHMP6, TSTD2, PALB2, JUNB, EIF4E2, AMACR, CALM1, HNRNPU, PMS2, PHTF1, MYO18A, NAALADL2, TOP3B, NSL1, ZNF248, BCL10, EZH1, KMT2D, HLTF, TPM4,
RBM34, WDR11, EML6, HEXIM2, COIL, GUCD1, RCL1, TRIP12, SIX2, DCAF8, SLX9, GINS3, EDC4, METRN, TP53BP2, SNRPB, ZNF75A, DCAF13, BOLA1, MZF1, ZEB1, RHOB, CLIC1, LEO1, KMT2E,
RAN, PTPN11, ZNF181, FAM76B, MXD1, MUS81, CCDC127, PNRC2, ZNF326, CCDC57, CTPS1, JARID2, ZNF286A, TRAPPC5, TSN, DGAT1, RPL37, C1orf105, TIMM10B, CDKN2A, CPD, WDR43, AP4B1, USP36, COG2,
FAM217B, PSMD3, FBRS, MRPS2, TSSK3, ADPRHL1, RBM3, VPS28, NSFL1C, ACP2, BIRC2, TTC27, STMN3, PIGW, PLLP, SETD5, TMEM41A, GOPC, CCDC106, DNAJB4, SRD5A1, WDR31, RANBP9, PDHX, POLR3G,
COX4I1, UBE2V2, CDKN2AIP, METTL18, C17orf75, CDC16, MTF2, CRBN, CYP51A1, PHIP, ELP3, COMMD5, RAB4A, NOXA1, WRAP53, ZNF517, E2F5, NFIA, HMG20B, METTL3, PFKM, RPL7, MTIF2, SLC35A3, C15orf40,
CBX3, HTATSF1, ZFP69B, RTEL1, RNF111, IGHMBP2, TMA16, SIKE1, GOSR2, CDC42SE2, FOXJ3, ZNF57, GOLM2, MAT2A, POLR2M, HEXD, NMNAT1, PER1, TOE1, NIPBL, CIZ1, FXN, CTBP1, P2RX4, CISD1,
RBM12, DDX51, GLE1, SF3A3, CHP1, CNBD2, ITGAE, PDPR, MAP4K1, DST, CALM3, AP4M1, ZNF408, PDXP, NDUFC2, NOL8, COA7, RAB22A, EIF2B3, RAB26, MARF1, NUBP1, NDUFB2, PCID2, TEFM,
NDUFAB1, NPLOC4, TAF15, TAF5, MFN1, ABCD3, FANCI, ZNF669, MAPDA, HAX1, PCBP1, ZNF431, GPN3, FHL2, NUDC, PHF20, RPS26, MRPL13, ITGB1, ETV3, FNBP4, HNRNPDL, DDX59, SEC23B, SENP1,
MISP3, EPC2, MUC1, GLUD1, SUPT3H, ETFRF1, FASTKD3, CHMP4C, MPC1, KDM4A, RPL13, STKLD1, NDUFC2-KCTD14, GTPBP10, PDE3A, H3C1, COQ8A, PLEC, WARS1, RRP1B, METTL25, H2AJ, SPIN1, TSC1, MRFAP1L1,
PAXX, SUPT5H, RPS5, ZFP69, ITGB3BP, REPIN1, OTULIN, FBXO22, CBR4, NCBP3, EMG1, PBRM1, DCLRE1C, FBXL14, MRPL44, SAFB2, FBXW8, SFR1, RECQL4, BPTF, ZNF747, GNAO1, ZNF609, LTN1, PARG,
ZNF580, ABCF1, PNPO, ARHGAP1, RAB27A, PHKB, DLAT, GLOD4, TAFAZZIN, SYBU, TRIO, ZFP64, TBK1, CCDC174, TRAM1, TENT4A, CSPP1, RBM15, HSPA1B, EDF1, NFE2L2, CCNDBP1, FUS, DCP1A, ZNF529,
VPS51, SRSF7, YIF1B, TGS1, MTHFS, TBC1D31, ZBTB4, VARS2, SMG7, FBXO36, ZNF470, SART1, NKAIN1, LRRC8D, P4HA1, TMEM179B, SACK1E, TMEM268, PHLDA1, KLF4, PDE3B, HAT1, THAP10, MAN1A2, BRD9,
DNLZ, EXD3, PDCD2, RPL5, POU6F2, EIF3E, RCC2, GPAA1, PRR3, ANP32B, TP53RK, DET1, CSTPP1, MBD4, DNAJB9, ZNF706, ABHD16A, TMEM267, TUBGCP3, RNF213, DROSHA, KLHDC9, RIC8B, HYI, ADPGK,
TMEM68, ABCA3, B3GLCT, UTP4, RPL8, TIGD2, PRRC2A, PPIF, C18orf32, IRF2, RYBP, PPA2, SDF2L1, C1orf198, ZNF584, TMCO1, NADK2, ZNF776, INO80E, KCNQ4, PIGK, TARDBP, PFN4, PIERCE1, SEC22B,
KIAA2013, ETFDH, PYCR1, MTX2, SMDT1, SLC20A2, WFDC3, ZZZ3, PET117, PAAT, MARCHF6, UNC5B, ZNF614, H1-4, TMEM167B, CCDC6, SLC16A1, CD68, PAIP1, CENPS-CORT, C10orf143, DYNLT2, ENPP3, ANKRD10, GAPDH,
C19orf38, PCSK6, ATL2, CAMK1G, GPR156, GNL1, GNL3, EIF4A1, SERPINI1, AP3S2, ZNF91, EMC8, KLC2, WEE1, ZNHIT6, METTL13, TPM1, GALK2, AJUBA, ZNF106, NFYC, MOB4, ZNF32, NQO1, AP3S1,
PRKD2, NMT1, C4orf46, EEFSEC, ZNF165, ZNF23, ZNF786, POLR3B, MORC2, HS2ST1, ZNRF2, RTEL1-TNFRSF6B, KCTD15, LRSAM1, CYB5D2, FAM149B1, AMOTL1, WDR36, ATP6V1H, HUS1, CEPT1, STAG1, CDK13, PTDSS1, PAF1,
CNOT6, PRKCE, PPIB, FASN, RAD51C, ILK, EFHD1, ZCCHC4, PCMTD2, UBAP2, NAE1, EIF1AD, OTUD6B, SLC41A1, ECPAS, TAF9, NSUN5, SPATA1, TYW5, IER3, ZNF219, TATDN3, DCTN5, FOS, MDM2,
RDH10, TIMM17B, SERINC4, SLC9B2, UBR1, ZNF200, ZSCAN12, TOR1AIP1, PAWR, NOP2, SEH1L, MRPL15, PBX3, JMJD4, E4F1, TM2D3, CDC42SE1, DYNLL1, FNDC3A, DPY30, ATP6V1G1, THEM6, MMP15, NR4A1, EIF2B4,
TATDN1, SNX16, SLC38A1, PLAGL2, ANAPC13, PCLAF, MAZ, FKBP15, FLYWCH1, COPS5, KAT14, KANSL2, PRR4, PIGO, SMG5, IL1RAP, CACUL1, CCT5, FAM89B, CUL4A, SRSF11, CCNL1, INSIG1, DYNC1LI2, IQCN,
MSH5, GOLGA3, CENPS, PRKDC, ABHD13, ZNF76, SSR1, PSMD8, DDX55, C19orf53, SRSF2, NUP54, SPG21, UBXN2A, MED23, TMEM222, RUSC2, RACK1, PSCA, RASAL2, NBN, TUBA1B, SEC24B, RAD1, RRN3,
ATXN2L, NAA20, SNRPD3, TRIP4, DERA, FBXL17, GDAP1, ZNF251, TARS1, RNF135, TRAM2, NGLY1, ZNF12, TOB2, ARPP19, MBTPS2, LANCL2, MTMR4, ATN1, NUDCD1, CCDC88A, RIC8A, FOXC1, ADK, CNOT2,
PQBP1, BCAR1, ZC3HAV1L, TCEA1, TONSL, KIF21A, PSMA1, LIMD1, RNF139, ZNF473, GNB4, EEF1G, ZBED5, RABEP1, SUGCT, PPP1CA, TMEM127, ZNF276, PEDS1-UBE2V1, CSRP1, CAPRIN1, SH3BP5L, ZNF749, SNX19, C12orf56,
HMGB1, DHRS1, ARIH1, ZNF460, POC1A, TDP2, DCUN1D2, LNPEP, RNASEH2C, GGCX, RPL31, ZBTB35, SAXO5, ZNF862, PKN2, DDAH1, EFCAB13, NEDD4, TEX22, ZNF623, INTS7, FAM133B, PLCB1, NAGLU, CCDC30,
RNF216, ASB6, GART, PIEZO1, FOXRED2, CHERP, USP30, C12orf57, SLCO4A1, HBQ1, ZSCAN31, TAF1D, ZNF544, EXOC2, DDB1, DUS1L, TSEN15, PAXBP1, GABPB1, UTP25, FAM174C, FANCA, PSMG3, DR1, STARD7,
SLFNL1, LAMP1, SLC33A1, NBR1, DAP3, SDF4, CPLANE1, PTMA, ARHGEF12, TBC1D23, HERPUD1, GXYLT1, NOL6, ZSWIM5, GOLGA7, INTS5, PHF21A, ZDHHC4, PCIF1, CCDC77, MAPKAPK5, EIF2A, TEX30, NYAP1, CDK5RAP1,
FAM227B, SEPTIN11, ZNF783, FAR1, ARFIP2, CNIH2, CWF19L2, IARS1, TYW1, WARS2, MRPL51, SMIM13, SNAPC5, EIF3D, GGA2, CNOT11, MTHFD1L, SLC44A1, RABGGTA, PTCH1, C1orf74, LRRC14, CZIB, ARL6IP4, ELP1,
KIAA1586, PIGP, RWDD1, AFG2A, DRG2, ZNF594, TCF25, CHAC1, INTS15, EEF1AKMT4-ECE2, ROR1, CCT4, PIM3, KRT7, SMIM19, MTIF3, SLC11A2, MRI1, DHRS13, VPS9D1, YTHDF3, INVS, ZER1, GET4, SNRPB2,
AASDH, JRK, TRPC4AP, ACTB, HSPA1A, HMOX2, DECR1, FCHSD2, RPS20, ERMARD, ASPSCR1, STX18, CDK12, IGSF1, B4GALT7, TIGD7, FRS3, PDCD6IP, MAN2C1, KCTD10, KHSRP, MPDZ, ZBED6, CMTR2, RERE,
BCAR3, GLMN, BEND3, COPS7B, HLCS, EIF4G2, FAM234A, CDKN1B, RBM25, ZKSCAN2, HSPE1, TUBA1C, ADAMTSL4, KHNYN, HNRNPF, MRM3, ECE2, SLC39A13, JUP, SFT2D2, EPC1, CCN2, BASP1, TRNT1, RPLP1,
NR1H3, TTC33, MTMR12, FUCA2, TCTN1, MBTD1, LRRC37A3, GTPBP2, ZNF197, UTP3, MIS12, CNOT1, INTS12, CSAD, AP1G1, RAP2A, QSER1, ZNF250, ZFR, CLTC, MTA2, ARID2, ARHGAP25, HEATR1, EXOSC9,
DYNLRB1, CPSF1, YWHAZ, ZFAND1, TIGD1, VRK1, RCC1, EIF1, SAE1, GCLM, ZNF701, SLC25A10, TVP23B, CDCA7L, HOOK2, EXD1, CHKA, JOSD1, EXOSC4, MXD4, C11orf98, LSM4, TRIP13, FBXW2, ZNF721,
GSDME, MEAF6, TYMP, ATP5PB, CCT2, HERPUD2, HOXC13, LMBRD2, MATR3, GIPC2, BTG1, NOL3, CD164, PPM1A, ZNF354B, GADD45A, EGR1, OGFOD3, POLA1, BIRC6, C1orf122, VRK2, HASPIN, BEND6, IGF2BP2,
GRK6, POGLUT3, SP140L, BLOC1S4, HSPD1, METTL5, XBP1, DHDDS, SAFB, ASB7, DPH5, UCP2, PTPN21, NUS1, POLE4, THAP5, KRABD2, ALKBH2, DCXR, MAFA, PSMF1, PRKRA, NUP107, ATP5MC2, TRIM71,
TMEM126B, CLCN7, PDE7A, CDK5R1, SPAG7, TOP2B, HSF2BP, WDR77, TFDP1, FAM24B, EIF2S3, CCDC82, ATP5F1E, LETMD1, ANKRD11, MTDH, TTC14, SNUPN, PRR13, DNAJC19, CORO7, DDX56, FAIM, NEMP2, RALY,
MLLT3, NEK8, ZCWPW1, UTP14A, PNPLA8, EIF3M, GORASP2, RAD9B, PDIA3, STX6, RRP8, HNRNPH1, MET, CLASP1, WDR7, CDK7, NOP9, NDFIP2, CASP8, ZSCAN9, HSPE1-MOB4, B3GALT4, MALSU1, SPC25, CMBL,
PGM1, CALM2, TMED5, SNX12, GTF3C3, PSMB6, DDX24, SECISBP2, MCM4, C3orf70, ANTKMT, COA8, CEP126, TSLIG3B, PSTK, ANKRD13C-DT, MARVELD1, DAB1, CEP290, NFIX, ZNF628, TLCD1, PARVA, NT5C, ASAP1,
PRPF3, DIDO1, YKT6, CASC3, TTC23, ZBTB12, REXO2, WRNIP1, DTL, LRRC49, MCTP2, HNRNPA1, CCDC97, MRPS5, POLR2A, BAG5, JUN, APRT, DNAI4, CTSL, COPS7A, MKRN3, DTWD1, RBM4, ACSF3,
RHCE, SLC25A32, NDE1, WBP2, ZBTB22, EDN1, TMEM70, ZSCAN30, EIF3K, TWF1, SNX17, ZNF239, MBLAC2, IL5RA, COA1, ACOT13, CELF4, ASF1A, GPHRB, TIMM23, CHTOP, VHL, BRD2, DBF4, LIFR,
SURF4, YAE1, BNIP3, AZIN1, DERPC, DMAC2L, RNF7, GNB2, CCNJ, TSKU, SMAD3, MARK4, TRMU, HSD17B11, SIL1, FOXK2, C12orf76, LYRM2, CAMSAP1, RPS15A, ZNF775, CLHC1, NBPF1, DDI2, TIGD5,
GNG12, PIP5K1B, EFCAB6, GSTCD, RIOK2, HERC1, CHTF8, ERRFI1, SNRNP200, NME2
